microRNA set: negative regulation of cysteine-type endopeptidase activity involved in apoptotic signaling pathway (GO:2001268)
Species: Homo sapiens
Database: miEAA, GO Annotations indirect mature

microRNAs (40):
- hsa-let-7b-5p
- hsa-let-7e-5p
- hsa-miR-103a-3p
- hsa-miR-132-3p
- hsa-miR-133a-5p
- hsa-miR-133b
- hsa-miR-135b-3p
- hsa-miR-143-3p
- hsa-miR-146a-5p
- hsa-miR-155-5p
- hsa-miR-15b-5p
- hsa-miR-16-5p
- hsa-miR-203a-3p
- hsa-miR-203a-5p
- hsa-miR-204-5p
- hsa-miR-21-5p
- hsa-miR-211-5p
- hsa-miR-222-3p
- hsa-miR-26b-5p
- hsa-miR-29b-3p
- hsa-miR-302a-5p
- hsa-miR-320a-3p
- hsa-miR-335-5p
- hsa-miR-338-3p
- hsa-miR-3674
- hsa-miR-3929
- hsa-miR-4438
- hsa-miR-4478
- hsa-miR-451a
- hsa-miR-491-5p
- hsa-miR-524-5p
- hsa-miR-5680
- hsa-miR-622
- hsa-miR-6806-5p
- hsa-miR-892b
- hsa-miR-9-3p
- hsa-miR-9-5p
- hsa-miR-92a-3p
- hsa-miR-92b-3p
- hsa-miR-942-3p
